# regulation of tube length, open tracheal system

Organism: Drosophila melanogaster
Source: Gene Ontology annotations
Aspect: biological process
Evidence codes: IBA biological aspect of ancestor; IEA electronic annotation; IMP mutant phenotype

Ensuring that a tube in an open tracheal system is of the correct length.

Genes annotated directly (30):
- kune (kune-kune): involved in, IMP PMID:20407131
- sano (serrano): involved in, IMP PMID:19956736
- pasi1 (pasiflora 1): involved in, IMP PMID:26329602; IBA
- Egfr (Epidermal growth factor receptor): involved in, IMP PMID:28678789
- conv (convoluted): involved in, IMP PMID:19171940
- wus (wurst): involved in, IMP PMID:17558392
- zip (zipper): involved in, IMP PMID:19956736
- kkv (krotzkopf verkehrt): involved in, IMP PMID:16139230
- verm (vermiform): involved in, IMP PMID:16431370; IMP PMID:16431371; IBA
- Chc (Clathrin heavy chain): involved in, IMP PMID:17558392
- Mcr (Macroglobulin complement-related): involved in, IMP PMID:24496625; IMP PMID:24496626
- pasi2 (pasiflora 2): involved in, IMP PMID:26329602; IBA
- bark (bark beetle): involved in, IMP PMID:25982676
- emp (epithelial membrane protein): involved in, IMP PMID:37706489
- Fas2 (Fasciclin 2): involved in, IMP PMID:12466193
- Rho1 (Rho1): involved in, IMP PMID:19956736
- Atpalpha (Na pump alpha subunit): involved in, IMP PMID:12466193; IMP PMID:12930776
- chico (chico): involved in, IMP PMID:10887083
- fj (four-jointed): involved in, IMP PMID:19956736
- nrv2 (nervana 2): involved in, IMP PMID:12930776
- stan (starry night): involved in, IMP PMID:19956736; IEA
- Mmp1 (Matrix metalloproteinase 1): involved in, IMP PMID:19196956
- serp (serpentine): involved in, IMP PMID:16431370; IMP PMID:16431371; IBA
- dsh (dishevelled): involved in, IMP PMID:19956736
- ft (fat): involved in, IMP PMID:19956736; IEA
- ds (dachsous): involved in, IMP PMID:19956736
- fz (frizzled): involved in, IMP PMID:19956736
- sqh (spaghetti squash): involved in, IMP PMID:19956736
- grh (grainy head): involved in, IMP PMID:12466193
- vari (varicose): involved in, IMP PMID:17267446

Identifier: GO:0035159
Synonyms: regulation of tracheal tube length
Parent terms: is a regulation of tube size, open tracheal system
